piRNA processing
Drosophila melanogaster, Gene Ontology annotations

A process leading to the generation of a functional piRNA. piRNAs (Piwi-associated RNAs) are a class of 24- to 30-nucleotide RNAs derived from repeat or complex DNA sequence elements and processed by a Dicer-independent mechanism.

Identifier: GO:0034587
Synonyms: piRNA biogenesis; PIWI-associated RNA biogenesis; PIWI-associated RNA processing
Parent terms: is a regulatory ncRNA processing
Child terms with annotated genes: secondary piRNA processing (19); primary piRNA processing (14)
Aspect: biological process
Evidence codes: IBA biological aspect of ancestor; IDA direct assay; IEA electronic annotation; IMP mutant phenotype; NAS non-traceable author statement

Genes annotated directly (23):
- aub (aubergine): involved in, IMP PMID:17543859; IMP (happens during spermatogenesis) PMID:37467338; IBA
- del (deadlock): involved in, NAS PMID:24906153
- rhi (rhino): involved in, NAS PMID:24906153
- Hen1 (Hen1 methyltransferase): involved in, IDA PMID:17604629; IDA PMID:17606638; IMP PMID:26718004; IBA
- Hel25E (Helicase at 25E): involved in, NAS PMID:27036967
- spn-E (spindle E): involved in, IMP PMID:17543859
- thoc6 (thoc6): involved in, NAS PMID:27036967
- Nbr (Nibbler): involved in, IMP PMID:25754031
- thoc7 (thoc7): involved in, NAS PMID:27036967
- papi (papi): involved in, IMP PMID:29531043; IBA; IEA
- mael (maelstrom): involved in, IMP PMID:17428915; IBA
- AGO2 (Argonaute 2): involved in, IMP (happens during spermatogenesis) PMID:37467338; IEA
- piwi (P-element induced wimpy testis): involved in, IBA; IEA
- zuc (zucchini): involved in, IMP PMID:20966047; IMP PMID:23064230; IMP PMID:28457744; IBA
- Ref1 (RNA and export factor binding protein 1): involved in, NAS PMID:27036967
- AGO1 (Argonaute-1): involved in, IEA
- cuff (cutoff): involved in, NAS PMID:24906153
- tho2 (tho2): involved in, NAS PMID:27036967
- Hpr1 (Hpr1): involved in, NAS PMID:27036967
- thoc5 (thoc5): involved in, NAS PMID:27036967
- Cyp40 (Cyclophilin 40): involved in, IMP (happens during spermatogenesis) PMID:37467338
- mir-316 (mir-316 stem loop): involved in, IDA (happens during spermatogenesis; has input Muc14A) PMID:37467338
- tex (tex): involved in, NAS PMID:27036967

Genes annotated directly: involved in, IBA (6):
- AGO3 (Argonaute 3)
- CG30075 (uncharacterized protein)
- Kots (Kotsubu)
- qin (qin)
- shu (shutdown)
- tej (tejas)

Complexes and other annotated entities (2):
- Rhino-Deadlock-Cutoff complex: involved in, NAS PMID:24906153
- TREX transcription-export complex: involved in, NAS PMID:27036967

Further genes annotated to more specific terms (13):
- armi (armitage)
- BoYb (Brother of Yb)
- daed (daedalus)
- Fmr1 (Fragile X messenger ribonucleoprotein 1)
- fs(1)Yb (female sterile (1) Yb)
- Gasz (gasz)
- krimp (krimper)
- mino (minotaur)
- SoYb (Sister of Yb)
- tapas (tapas)
- tud (tudor)
- vas (vasa)
- vret (vreteno)
